Organism: Homo sapiens
Source: Harmonizome dataset GeneRIF Biological Term Annotations
Set type: biological term
Association: gene-biological term associations from literature-supported statements describing functions of genes
Measurement: association by literature curation

Genes (30):
- ABCG2 (ATP binding cassette subfamily G member 2 (JR blood group))
- ADIPOQ (adiponectin, C1Q and collagen domain containing)
- ADRB3 (adrenoceptor beta 3)
- AGT (angiotensinogen)
- APOA1 (apolipoprotein A1)
- B2M (beta-2-microglobulin)
- CCL2 (C-C motif chemokine ligand 2)
- DECR1 (2,4-dienoyl-CoA reductase 1)
- EDN1 (endothelin 1)
- ELN (elastin)
- FTH1 (ferritin heavy chain 1)
- FTL (ferritin light chain)
- GPATCH8 (G-patch domain containing 8)
- GPT (glutamic--pyruvic transaminase)
- HAVCR1 (hepatitis A virus cellular receptor 1)
- HNF1B (HNF1 homeobox B)
- HPRT1 (hypoxanthine phosphoribosyltransferase 1)
- LCN2 (lipocalin 2)
- MTHFR (methylenetetrahydrofolate reductase)
- OIT3 (oncoprotein induced transcript 3)
- PPARG (peroxisome proliferator activated receptor gamma)
- PTH (parathyroid hormone)
- REN (renin)
- SAA1 (serum amyloid A1)
- SARS1 (seryl-tRNA synthetase 1)
- SLC22A11 (solute carrier family 22 member 11)
- SLC22A12 (solute carrier family 22 member 12)
- SLC2A9 (solute carrier family 2 member 9)
- UMOD (uromodulin)
- XDH (xanthine dehydrogenase)

Set: hyperuricemia
An acquired metabolic disease that has_material_basis_in an abnormally high level of uric acid in the blood. (Human Disease Ontology, DOID_1920)
